Organism: Rattus norvegicus
Source: Rat Genome Database disease ontology annotations
Evidence codes: ISO sequence orthology

Genes annotated directly (1):
- Tnfsf8 (TNF superfamily member 8): ISO from CTD PMID:12930356

Disease: Diabetes Mellitus, Congenital Autoimmune
Identifier: DOID:9001274
Parent terms: is a autoimmune disease; is a diabetes mellitus
